Organism: Homo sapiens
Source: Harmonizome dataset CTD Gene-Chemical Interactions
Set type: chemical
Association: gene-chemical associations by manual literature curation
Measurement: association by literature curation

Genes (8):
AKT1, GCG, GNAT3, INSR, MAPK1, MAPK3, MAPK8, PPARA

Gene list: oleoylethanolamide
An N-(long-chain-acyl)ethanolamine that is the ethanolamide of oleic acid. The monounsaturated analogue of the endocannabinoid anandamide (Chemical Entities of Biological Interest Ontology, CHEBI_71466)
Link: http://ctdbase.org/detail.go?type=chem&acc=C488250
